# vestibular receptor cell development

Organism: Gallus gallus
Source: Gene Ontology annotations
Aspect: biological process
Evidence codes: IEA electronic annotation

The process whose specific outcome is the progression of a vestibular receptor cell over time, from its formation to the mature structure. Cell development does not include the steps involved in committing a cell to a specific fate.

Genes annotated directly (1):
- GRXCR1 (glutaredoxin and cysteine rich domain containing 1): involved in, IEA

Identifier: GO:0060118
Synonyms: vestibular hair cell development
Parent terms: is a inner ear receptor cell development; part of vestibular receptor cell differentiation
